abdominal muscle
Homo sapiens, Harmonizome dataset TISSUES Text-mining Tissue Protein Expression Evidence Scores

Muscles forming the wall of the abdomen including rectus abdominis, external and internal oblique muscles, transversus abdominis, and quadratus abdominis. (BRENDA Tissue and Enzyme Source Ontology, BTO_0001261)

Set type: tissue
Association: protein-tissue associations from automated text-mining of biomedical literature
Measurement: association by text-mining

Genes (651):
CAST TTN CS CAPN2 MB DNAH8 TNNT2 GH1 MYH6 NEB TPM1 PIGM SCD MSTN PFKM TBPL1 FASN INS IFI30 FABP4 CAPN3 MYL12A KRT77 PYGM PYGB
PYGL IGF1 MYH1 IDH2 CTSB MRPS21 CAPN1 SMUG1 REXO2 ACACA MGAM MYBPC1 DYSF USP43 TPM2 HADH ZFPM1 CTSS CCDC158 MYL11 AKIRIN2 SREBF1 PDHB AMIGO2 RYR1
MYOG PPARG LINGO4 G6PD UCP3 NCAPG RPS6 COX4I2 CLIC5 ZNF484 TRDN PPARGC1A PKM GHR PKLR ACBD6 EIF4EBP1 MYF5 LRP12 PIK3C2A RPL27A DMD TES INSIG1 DACH2
KNL1 CRX MYL12B DGAT2 LDHB EIF4G1 TNNI1 MYBPH ELOVL7 NIP7 ETNPPL TNNT1 LPL ELOVL6 PHB2 FTO GEN1 MDH2 INPP5J MDH1 ZC3H11A MTOR ALKBH1 HK1 CHKB
DGAT1 CHRFAM7A DNTTIP1 MYOZ3 ACSM2A ARHGAP15 SLC16A4 LDHA MYOZ1 EEF1A2 ZFP62 EIF4E TNNI2 SLC16A3 MYOD1 CARNS1 ARFGEF1 AGPAT5 MYL2 PRKAG1 MYL1 PRKAR2A FBXO40 GPX1 MYH2
GOT2 HSPB1 CHCHD7 CRP DNAJA1 NOTCH1 PRKAA1 TNNC2 UCP2 SFXN1 MYF6 SLC25A11 SIX2 ALB ACSM1 LEP MYLK NCBP2 AK1 GPX4 SLC12A4 BLOC1S4 CKM IRAK1BP1 PABPN1
IGF2R OBSCN PSIP1 TEX15 GPX5 GPAM PAQR3 F8 ACHE ZNF92 ATP11A GBP5 THRSP MLC1 NAA20 IGFBP3 FABP3 HSFX2 HSFX1 CKMT2 EEF2 SMN1 HSPA4 PDK4 EIF2B5
BTG2 MBD1 TEF ELOVL2 PLIN2 SORBS1 PER1 SGCG PPP1R3B UBE2E2 IGF2 BCAT1 PPARA TMOD4 IFI6 SLC2A4 MLX RAB7A BCAT2 MEF2A CALM3 IGF1R CALM2 TBP CALM1
CSN1S1 ATP6V1C1 TPM3 SMN2 FOXK2 CAPNS1 COX11 RNF34 GAPDH HSP90AA1 FKRP ZC3H12D PNMA2 EEF1A1 UCK1 PLAAT3 CSRP3 UCKL1 LIPE CTSD PPP3CA CAPS MYOZ2 PDLIM3 SLC25A5
KIN ABHD2 BMP2 PLAG1 OLFML3 FBXO32 HAT1 CKB HIBADH CAPZB MYEF2 UCK2 FADS2 PAX7 ARPP19 CAPN7 SCCPDH AK7 TNNT3 FABP5 LONP1 SLC25A29 ATP13A1 ZFP57 COLQ
ALPG ALPL ALPP F2 MGLL PNPLA2 TOP2B DLK1 MEF2D DMRT2 EFNA2 CTSF LDHAL6B FOXK1 RPS9 PTPN7 DMRT3 CACNA1S SOD2 ADRB3 P4HTM ADAM2 PER2 ALYREF MYH7
LOXL1 PLA2G15 GPX3 RPS18P12 CKMT1A SLC25A12 DARS2 PRPF3 RPS18 BAG2 LDHC ACLY ACTB BSG MYH8 CAT PPAN MATR3 S1PR1 ARF4 ACTG1 ZNF384 LAX1 CEP104 ACTA1
YIPF1 NHLH2 DNAJC22 GAA SETD1A LSS CKMT1B FXYD5 NR1D2 MEF2C MANBA LINS1 COX4I1 PPP1R3A ICMT PFKP BIN2 ANO5 ACOX1 NMS ARL2BP PLAC8 LDHAL6A CELF4 DECR1
ZCCHC7 ADAM12 IGHMBP2 ANXA6 MBOAT2 NF1 ADH5 IL6 OAZ3 SLC25A6 FDFT1 AMPD1 ADRB2 LEO1 DES TEAD1 RRAD FOXO1 LPP SLC16A1 AKR1B1 PPP1CB TPI1 AASS IGFBP5
AKT1 PFKL BMP1 ACADM MYH4 SDHD POMT2 POLM CA3 LAMB1 F3 TRIB1 COL9A1 MYRF PAGE5 WNT10B MYH3 CMKLR2 G0S2 CFL1 DAND5 ATP2A1 CTSH RFXANK BCHE
PID1 PRDX2 MAPK1 ACP3 DENND2B BMPER SCNN1D EXT1 CD36 ALAS1 NOCT F13B CFL2 ALK CRAT ACADVL ACSL4 PVALB INSC FRZB MSRA GYG1 MBTPS2 SCD5 INSIG2
LIPC ELOVL5 KCNIP4 PDE1B PMCH LOX SLC25A4 HADHA ZSCAN1 RBFOX1 DLST IRX6 ANGPTL4 LBX1 MXI1 PERP NID2 EHHADH RAB2A BAG1 SLCO2A1 C1QTNF5 AGL MZF1 RNPEP
IRX3 RASGRF1 SOX8 SLC25A18 PON3 PRNP NNAT CTNNA1 PHF20 THRA SS18 ELAVL1 PDIA3 CHMP2A ACO2 GPT TFG DMPK IDS EGR2 CASP9 MFN2 RIPK4 DNPH1 HDX
MFRP EYA2 TSKU IDUA MPZ CACNA1F TTPA ZNF423 CEBPB STX1B SIX1 TCHH SLC25A17 VCL SIX6 THRB GZMH ATP5F1B OCA2 ART3 SLC27A1 GREB1 CYTL1 FSTL1 TSPAN7
SEMA3C BTG3 AMY2A IGFBP2 HP PCTP SLC2A1 NCR3 EWSR1 CTSL HPR IFITM2 TXNRD2 CARD9 S100B UBTF SPTBN1 SELENON CCDC34 POMT1 DUSP3 MUSK PIK3CA TYRO3 NR2F2
FAIM2 EPB41L1 JMJD6 BMAL1 NT5C2 LMNA HTRA1 MYO10 TMOD1 MLXIPL MYOT GYS1 HES4 CFHR1 IFNA2 ACAP3 EFS CASP3 CNTN6 RPL22 POLK IVL SNRNP40 CEL HSPA5
PPCS KCNK6 MYBPC2 NRIP1 CASP8 PARP1 PER3 RBPJ MYOM2 PCNT NR1D1 STK10 BLOC1S6 MMP7 SRM RHOD TCEA1 IDH3G YWHAZ APP ESD LSR IDH3A VKORC1 MAP9
DNTT IDH3B S100A1 CDH2 IVD ADCY4 TNNI3 GNE SETD2 MMP9 MTM1 ADCY7 FKTN S100A4 SLC8A1 MAPK14 EIF2S1 CTSA PTPRF FGF6 ACP2 MYBPC3 FFAR2 UHRF1 CHRNA4
MANF ADCY5 APOLD1 CHIA BTNL2 PARK7 VDR SMPD1 RHOA UTS2R ADCY1 PLN ADCY3 ADCY9 SRRM1 LST1 RIPK2 LPIN1 SNORA29 CNTF PGD AMELY YWHAQ FSCN1 PSAP
RPL13A AMELX CALD1 SLC16A7 UNK YAP1 SLC38A2 SFRP4 SNAI2 CHD4 SIX4 IL31RA NME3 NME4 BAX SLC25A20 CD79A IL2RA CA6 GSN RBP2 SAT1 ADCY10 AFP INSR
DEFB1 MATN3 SCG5 DNM2 ACSL1 SDHA APOA5 TFR2 CSNK2A1 ACVR1 ADCY8 GJA4 AMPD3 PLS1 PTH ADCY6 UGP2 SACS TFAM CD5 TRIB3 PTEN LAMA2 MAEA PON2
ASPH
